microRNA set: chemokine biosynthetic process
Species: Homo sapiens
Database: miEAA, miRPathDB GO Biological process mature

microRNAs (1):
hsa-miR-21-5p
